# termination of signal transduction

Organism: Gallus gallus
Source: Gene Ontology annotations
Aspect: biological process
Evidence codes: IEA electronic annotation

The signaling process in which signal transduction is brought to an end rather than being reversibly modulated.

Genes annotated directly (1):
- SMPD1 (sphingomyelin phosphodiesterase 1): involved in, IEA

Identifier: GO:0023021
Parent terms: is a negative regulation of signal transduction
